third ventricle development
Macaca mulatta, Gene Ontology annotations

The process whose specific outcome is the progression of the third ventricle over time, from its formation to the mature structure. The third ventricle is the narrow cleft inferior to the corpus callosum, within the diencephalon, between the paired thalami. Its floor is formed by the hypothalamus, its anterior wall by the lamina terminalis, and its roof by ependyma, and it communicates with the fourth ventricle by the cerebral aqueduct, and with the lateral ventricles by the interventricular foramina.

Identifier: GO:0021678
Parent terms: is a animal gross anatomical part developmental process; part of ventricular system development
Aspect: biological process
Evidence codes: IEA electronic annotation

Genes annotated directly (2):
- C11H12orf57 (chromosome 11 C12orf57 homolog): involved in, IEA
- KDM2B (lysine demethylase 2B): involved in, IEA
